Oligo L2-6 OPALIN MAP6D1 - Brain
Homo sapiens, Enrichr library HuBMAP ASCTplusB augmented 2022

Set type: marker genes of a cell type
Resource: https://hubmapconsortium.github.io/ccf-asct-reporter/

Genes (102):
- GPRC5B (G protein-coupled receptor class C group 5 member B)
- NFASC (neurofascin)
- VXN (vexin)
- SEMA3B (semaphorin 3B)
- FGF1 (fibroblast growth factor 1)
- PRR18 (proline rich 18)
- ABCA8 (ATP binding cassette subfamily A member 8)
- DPYSL2 (dihydropyrimidinase like 2)
- CNP (2',3'-cyclic nucleotide 3' phosphodiesterase)
- PRUNE2 (prune homolog 2 with BCH domain)
- MTURN (maturin, neural progenitor differentiation regulator homolog)
- SERPINI1 (serpin family I member 1)
- ENPP4 (ectonucleotide pyrophosphatase/phosphodiesterase 4)
- CA2 (carbonic anhydrase 2)
- DTNA (dystrobrevin alpha)
- SLC25A18 (solute carrier family 25 member 18)
- TTYH2 (tweety family member 2)
- GPR62 (G protein-coupled receptor 62)
- TMEM235 (transmembrane protein 235)
- CYP2J2 (cytochrome P450 family 2 subfamily J member 2)
- PXK (PX domain containing serine/threonine kinase like)
- CHADL (chondroadherin like)
- CLDND1 (claudin domain containing 1)
- GALNT15 (polypeptide N-acetylgalactosaminyltransferase 15)
- SEPTIN4 (septin 4)
- CAPN3 (calpain 3)
- HSPA2 (heat shock protein family A (Hsp70) member 2)
- PLP1 (proteolipid protein 1)
- C10orf90 (chromosome 10 open reading frame 90)
- USP54 (ubiquitin specific peptidase 54)
- ABCA2 (ATP binding cassette subfamily A member 2)
- MAL (mal, T cell differentiation protein (MAL blood group))
- PAQR8 (progestin and adipoQ receptor family member 8)
- PAQR6 (progestin and adipoQ receptor family member 6)
- GNAI1 (G protein subunit alpha i1)
- LOC101927459
- PLEKHB1 (pleckstrin homology domain containing B1)
- TPPP3 (tubulin polymerization promoting protein family member 3)
- CMTM5 (CKLF like MARVEL transmembrane domain containing 5)
- CLCN4 (Cl-/H+ antiporter 4)
- QDPR (quinoid dihydropteridine reductase)
- GATM (glycine amidinotransferase)
- FEZ1 (fasciculation and elongation protein zeta 1)
- TMEM144 (transmembrane protein 144)
- KCNAB1 (potassium voltage-gated channel subfamily A regulatory beta subunit 1)
- ENPP2 (ectonucleotide pyrophosphatase/phosphodiesterase 2)
- QKI (QKI, KH domain containing RNA binding)
- SLC31A2 (solute carrier family 31 member 2)
- CRYAB (crystallin alpha B)
- OSBPL1A (oxysterol binding protein like 1A)
- SLC5A11 (solute carrier family 5 member 11)
- AK5 (adenylate kinase 5)
- CNDP1 (carnosine dipeptidase 1)
- TRIM2 (tripartite motif containing 2)
- PLEKHH1 (pleckstrin homology, MyTH4 and FERM domain containing H1)
- ATL1 (atlastin GTPase 1)
- KLHL32 (kelch like family member 32)
- FAXDC2 (fatty acid hydroxylase domain containing 2)
- LGI3 (leucine rich repeat LGI family member 3)
- BAALC (BAALC binder of MAP3K1 and KLF4)
- GLUL (glutamate-ammonia ligase)
- LPAR1 (lysophosphatidic acid receptor 1)
- TF (transferrin)
- ATP1A2 (ATPase Na+/K+ transporting subunit alpha 2)
- MBP (myelin basic protein)
- NKX6-2 (NK6 homeobox 2)
- GJB1 (gap junction protein beta 1)
- HAPLN2 (hyaluronan and proteoglycan link protein 2)
- CTNNA3 (catenin alpha 3)
- GUCY1B1 (guanylate cyclase 1 soluble subunit beta 1)
- STXBP6 (syntaxin binding protein 6)
- SLC22A15 (solute carrier family 22 member 15)
- CARNS1 (carnosine synthase 1)
- GPR37 (G protein-coupled receptor 37)
- APLP1 (amyloid beta precursor like protein 1)
- SELENOP (selenoprotein P)
- HDAC11 (histone deacetylase 11)
- MEGF10 (multiple EGF like domains 10)
- EFHD1 (EF-hand domain family member D1)
- ATP8A1 (ATPase phospholipid transporting 8A1)
- CDK18 (cyclin dependent kinase 18)
- PLCL1 (phospholipase C like 1 (inactive))
- RCAN2 (regulator of calcineurin 2)
- BCAS1 (brain enriched myelin associated protein 1)
- RAB33A (RAB33A, member RAS oncogene family)
- SLC9A9 (solute carrier family 9 member A9)
- PIP4K2A (phosphatidylinositol-5-phosphate 4-kinase type 2 alpha)
- SEPTIN8 (septin 8)
- IRAG1 (inositol 1,4,5-triphosphate receptor associated 1)
- LMTK1 (lemur tail kinase 1)
- NDRG2 (NDRG family member 2)
- SGK2 (serum/glucocorticoid regulated kinase 2)
- RAPGEF3 (Rap guanine nucleotide exchange factor 3)
- GPIHBP1 (glycosylphosphatidylinositol anchored high density lipoprotein binding protein 1)
- KIAA1755 (KIAA1755)
- HIPK2 (homeodomain interacting protein kinase 2)
- ERMN (ermin)
- RGL1 (ral guanine nucleotide dissociation stimulator like 1)
- MAG (myelin associated glycoprotein)
- DAAM2 (dishevelled associated activator of morphogenesis 2)
- S100A1 (S100 calcium binding protein A1)
- TSPAN7 (tetraspanin 7)
